microRNA set: regulation of plasma membrane sterol distribution (GO:0097036)
Species: Mus musculus
Database: miEAA, GO Annotations indirect mature

microRNAs (1):
mmu-miR-124-3p
